Organism: Mus musculus
Source: Rat Genome Database disease ontology annotations
Evidence codes: IAGP association of genotype and phenotype; ISO sequence orthology

Genes annotated directly (3):
- Brd4 (bromodomain containing 4): ISO from ClinVar PMID:25741868
- Nipbl (NIPBL cohesin loading factor): IAGP from MouseDO; ISO from OMIM; ISO from ClinVar PMID:15146185
- Rad21 (RAD21 cohesin complex component): ISO from ClinVar PMID:25741868

Genes annotated directly: ISO from ClinVar (4):
Kmt2a, Smc1a, Smc3, Taf6

Disease: Cornelia de Lange syndrome 1
A Cornelia de Lange syndrome characterized by facial dysmorphism, including low anterior hairline, arched eyebrows, synophrys, anteverted nares, maxillary prognathism, long philtrum, thin lips, and 'carp' mouth, in association with prenatal and postnatal growth retardation, impaired intellectual development, and, in many cases, upper limb anomalies that has material basis in heterozygous mutation in the NIPBL gene, which encodes a component of the cohesin complex, on chromosome 5p13.
Identifier: DOID:0080505
Synonyms: CDLS1
Parent terms: is a autosomal dominant disease; is a Cornelia de Lange syndrome
